Phenotype: hatching gland
Species: Danio rerio
Database: ZFIN single-gene phenotypes, by affected structure or process
Description: A transversely oriented set of cells located deep to the EVL on the pericardial membrane, especially prominent during pharyngula period because of the brightly refractile cytoplasmic granules (containing hatching enzymes) of the principal cells of the gland.
Identifier: ZFA:0000026
Synonyms: hgg
Parent terms: is a anatomical entity; is a embryonic structure
Aspect: zebrafish anatomy

Genes whose perturbation gives this phenotype (19):
- mecom (MDS1 and EVI1 complex locus): (increased distribution) mecom<co1005/co1005> ZDB-PUB-200212-13
- cd63 (CD63 molecule): (structure) WT + MO3-cd63 ZDB-PUB-110609-30
- prdm16 (PR domain containing 16): (increased distribution) prdm16<co1006/co1006> ZDB-PUB-200212-13
- klf17 (KLF transcription factor 17): (absent) klf17<uy21/+>; klf17<uy22/+> ZDB-PUB-190929-3; (aplastic) WT + MO2-klf17 ZDB-PUB-070827-15; (absent) klf17<uy22/+>; klf17<uy23/+> ZDB-PUB-190929-3; 2 more
- spint2 (serine peptidase inhibitor, Kunitz type, 2): (cell division increased frequency) TL + MO1-spint2 + MO2-spint2 ZDB-PUB-210409-12; (morphogenesis of an epithelial sheet decreased process quality) spint2<fr49/fr49>; ml1Tg/ml1Tg ZDB-PUB-210409-12; (directional locomotion decreased process quality) spint2<fr49/fr49>; ml1Tg/ml1Tg ZDB-PUB-210409-12; 10 more
- foxa3 (forkhead box A3): (aplastic) WT + MO1-foxa3 + MO2-foxa3 ZDB-PUB-101222-49
- tdgf1 (teratocarcinoma-derived growth factor 1): (quality) tdgf1<m134/m134> (AB) ZDB-PUB-060503-2; (aplastic) tdgf1<tz257/tz257> ZDB-PUB-970210-12; (aplastic) tdgf1<m134/m134> (AB) ZDB-PUB-970228-15
- skm: (quality) skm<m88> (AB) ZDB-PUB-060503-2
- zon: (quality) zon<m163> (AB) ZDB-PUB-060503-2
- unm_tc223: (quality) unm_tc223<tc223> ZDB-PUB-060503-2
- unm_tt279a: (quality) unm_tt279a<tt279a> ZDB-PUB-060503-2
- dns: (aplastic) dns<te350/te350> ZDB-PUB-970210-12; (quality) dns<te350> ZDB-PUB-060503-2
- dharma (dharma): (hypoplastic) dharma<m168/m168> (AB) ZDB-PUB-970210-6
- chrnd (cholinergic receptor nicotinic delta subunit): (quality) chrnd<tj19d/tj19d> ZDB-PUB-060503-2
- cdh1 (cadherin 1, type 1, E-cadherin (epithelial)): (mislocalised) cdh1<rk3/rk3> ZDB-PUB-050523-7; (increased size) cdh1<dtv43/+> ZDB-PUB-970210-4
- unm_m572: (quality) unm_m572<m572> (AB) ZDB-PUB-060503-2
- zja: (quality) zja<ta65a> ZDB-PUB-060503-2
- rcor1 (REST corepressor 1): (decreased amount) rcor1<sbu54/sbu54> ZDB-PUB-190714-6
- slc30a1a (solute carrier family 30 member 1a): (absent) slc30a1a<sa17/sa17> (TL) ZDB-PUB-200403-148; (absent) WT + MO1-slc30a1a + MO4-tp53 ZDB-PUB-200403-148
